# MP:0000187 abnormal triglyceride level

Organism: Mus musculus
Source: Enrichr library MGI Mammalian Phenotype 2017
Set type: genes associated with a phenotype

Genes (14):
- Srebf1 (sterol regulatory element binding transcription factor 1)
- Adamts7 (ADAM metallopeptidase with thrombospondin type 1 motif 7)
- Slc27a1 (solute carrier family 27 (fatty acid transporter), member 1)
- Apoe (apolipoprotein E)
- Cav1 (caveolin 1, caveolae protein)
- Pank1 (pantothenate kinase 1)
- Agtr2 (angiotensin II receptor, type 2)
- Ldlr (low density lipoprotein receptor)
- Ncoa6 (nuclear receptor coactivator 6)
- Apobec1 (apolipoprotein B mRNA editing enzyme, catalytic polypeptide 1)
- Fabp3 (fatty acid binding protein 3, muscle and heart)
- Lpin1 (lipin 1)
- Pparg (peroxisome proliferator activated receptor gamma)
- Cd36 (CD36 molecule)
